Organism: Homo sapiens
Source: Enrichr library Rummagene transcription factors
Set type: gene sets mined from supplementary tables of open-access papers
Resource: https://rummagene.com/

Genes (11):
- BTBD3 (BTB domain containing 3)
- DNER (delta/notch like EGF repeat containing)
- FGFRL1 (fibroblast growth factor receptor like 1)
- ITGB4 (integrin subunit beta 4)
- NR1D1 (nuclear receptor subfamily 1 group D member 1)
- NR4A1 (nuclear receptor subfamily 4 group A member 1)
- SCG2 (secretogranin II)
- SIX6 (SIX homeobox 6)
- SLC6A8 (solute carrier family 6 member 8)
- SOCS2 (suppressor of cytokine signaling 2)
- SSTR2 (somatostatin receptor 2)

Gene list: PMC6488738-mmc6.xlsx-RORA-Target Gene RORA
Study: PMC6488738
